GO term: histone lactyltransferase (CoA-dependent) activity
Species: Gallus gallus
Database: Gene Ontology annotations
Description: Catalysis of the reaction: (L-lysyl-[histone] + lactoyl-CoA = CoA + H+ + N(6)-lactoyl-L-lysyl-[histone].
Identifier: GO:0120301
Synonyms: histone lactyltransferase (CoA dependent) activity; histone lactyltransferase activity (CoA dependent)
Parent terms: is a peptide lactyltransferase (CoA-dependent) activity; is a histone modifying activity
Aspect: molecular function
Evidence codes: IEA electronic annotation

Genes annotated directly (1):
- EP300 (E1A binding protein p300): enables, IEA
